absent parasellar internal carotid artery
Mus musculus, Mouse Genome Informatics, Mammalian Phenotype annotations of single-gene genotypes

absence of the segment of the internal carotid artery located in region in the brain next to the hollow in the skull bone that contains the pituitary gland running from the superomedial petrous apex to the proximal dural ring

Identifier: MP:0013999
Synonyms: absent internal carotid artery cavernous segment
Parent terms: is a abnormal internal carotid artery morphology

Genes whose perturbation gives this phenotype (3):
- Sh3pxd2a (SH3 and PX domains 2A): Sh3pxd2a<tm1b(EUCOMM)Wtsi>/Sh3pxd2a<tm1b(EUCOMM)Wtsi>
- Rpgrip1l (Rpgrip1-like): Rpgrip1l<tm1a(EUCOMM)Wtsi>/Rpgrip1l<tm1a(EUCOMM)Wtsi>
- Chtop (chromatin target of PRMT1): Chtop<tm1a(EUCOMM)Wtsi>/Chtop<tm1a(EUCOMM)Wtsi>
